Gene list: abnormal rib-sternum attachment
Species: Mus musculus (genes given as human orthologs)
Database: Harmonizome dataset MPO Gene-Phenotype Associations
Description: any anomaly in the in the normal joining of the ribs to the sternum (Mammalian Phenotype Ontology, MP_0008148)
Link: http://www.informatics.jax.org/searches/Phat.cgi?id=MP:0008148
Set type: phenotype
Association: gene-phenotype associations from phenotyping studies of knockout mice
Measurement: association by various assays depending on phenotype

Genes (55):
ARID5B, BMP7, BMPR2, CHUK, CPAP, CSRNP1, DEAF1, DPPA4, EN1, EYA1, FGFR1, FST, FSTL1, GDF11, GNAI3, GPC3, GSC, HOXA10, HOXA5, HOXB8, HOXB9, HOXC4, HOXC8, HOXC9, HOXD3,
HOXD8, LFNG, LMO4, MAP3K4, MDFI, MLLT3, MYF5, MYF6, NABP2, PCGF2, PDS5A, PHC2, PTCH1, RPL38, RPS7, SCHIP1, SCMH1, SEMA3A, SGPL1, SIX1, SMARCAD1, SOX11, SSBP3, TAPT1, TCF15,
TIPARP, TRAF4, TSHZ1, VANGL2, ZFAND5
